regulation of somatic stem cell population maintenance (GO:1904672)
Homo sapiens, miEAA, GO Annotations indirect mature

microRNAs (125):
hsa-miR-377-5p, hsa-miR-92a-2-5p, hsa-miR-5197-5p, hsa-miR-148a-3p, hsa-miR-29a-3p, hsa-miR-26a-5p, hsa-miR-19a-3p, hsa-miR-126-5p, hsa-miR-3919, hsa-miR-33b-5p, hsa-miR-3159, hsa-let-7a-5p, hsa-miR-106b-5p, hsa-miR-4316, hsa-miR-487b-3p, hsa-miR-93-5p, hsa-miR-24-3p, hsa-miR-30c-5p, hsa-miR-1304-5p, hsa-miR-373-3p, hsa-miR-4662b, hsa-miR-196a-5p, hsa-miR-17-5p, hsa-miR-455-3p, hsa-miR-877-3p,
hsa-miR-25-3p, hsa-miR-25-5p, hsa-miR-8074, hsa-miR-30e-3p, hsa-miR-30d-3p, hsa-miR-130a-3p, hsa-miR-4797-5p, hsa-miR-4426, hsa-miR-324-3p, hsa-miR-320a-3p, hsa-miR-320b, hsa-miR-371a-3p, hsa-miR-23a-3p, hsa-miR-655-5p, hsa-miR-516a-5p, hsa-miR-4668-5p, hsa-miR-92a-1-5p, hsa-miR-4289, hsa-miR-4647, hsa-miR-34b-3p, hsa-miR-222-3p, hsa-miR-181b-5p, hsa-miR-378a-3p, hsa-miR-514b-5p, hsa-miR-34c-5p,
hsa-miR-184, hsa-miR-494-3p, hsa-miR-155-5p, hsa-miR-6765-5p, hsa-miR-2682-5p, hsa-miR-423-5p, hsa-miR-548au-3p, hsa-miR-512-5p, hsa-miR-212-3p, hsa-miR-19b-2-5p, hsa-let-7b-5p, hsa-miR-135a-5p, hsa-miR-449c-5p, hsa-miR-429, hsa-miR-1294, hsa-miR-92b-3p, hsa-miR-34a-5p, hsa-miR-4699-3p, hsa-miR-599, hsa-miR-135b-5p, hsa-miR-92a-3p, hsa-miR-6507-3p, hsa-miR-19b-1-5p, hsa-miR-451a, hsa-miR-6086,
hsa-miR-335-5p, hsa-miR-3157-5p, hsa-miR-30a-3p, hsa-let-7c-5p, hsa-miR-218-5p, hsa-miR-513c-5p, hsa-miR-195-3p, hsa-miR-125a-3p, hsa-miR-622, hsa-miR-302a-5p, hsa-miR-29b-3p, hsa-miR-940, hsa-miR-186-5p, hsa-miR-586, hsa-miR-151a-5p, hsa-miR-4432, hsa-let-7i-5p, hsa-miR-34b-5p, hsa-miR-889-5p, hsa-miR-16-5p, hsa-miR-323a-3p, hsa-miR-145-5p, hsa-miR-561-3p, hsa-miR-4762-5p, hsa-miR-33a-5p,
hsa-miR-148a-5p, hsa-miR-7-5p, hsa-miR-20a-5p, hsa-miR-1827, hsa-miR-4691-3p, hsa-miR-4677-3p, hsa-let-7f-5p, hsa-let-7d-5p, hsa-miR-744-5p, hsa-miR-3133, hsa-miR-30d-5p, hsa-miR-98-5p, hsa-miR-1248, hsa-let-7e-5p, hsa-miR-21-5p, hsa-miR-375-3p, hsa-miR-185-5p, hsa-miR-16-2-3p, hsa-miR-125a-5p, hsa-miR-4510, hsa-miR-449a, hsa-miR-196b-5p, hsa-miR-34a-3p, hsa-miR-129-2-3p, hsa-let-7g-5p
